Organism: Homo sapiens
Source: miEAA, NPInter mature

microRNAs (23):
hsa-miR-3173-3p, hsa-miR-106a-3p, hsa-miR-331-3p, hsa-miR-1915-3p, hsa-miR-526b-3p, hsa-miR-3180-3p, hsa-miR-339-5p, hsa-miR-186-3p, hsa-miR-193b-3p, hsa-miR-96-3p, hsa-miR-20a-3p, hsa-miR-93-3p, hsa-miR-17-3p, hsa-miR-940, hsa-miR-106b-3p, hsa-miR-124-3p, hsa-miR-654-3p, hsa-miR-224-5p, hsa-miR-541-3p, hsa-miR-519d-3p, hsa-miR-483-3p, hsa-miR-216a-3p, hsa-miR-20b-3p

microRNA set: ICMT
